Kinase: MAP2K4 (mitogen-activated protein kinase kinase 4)
Organism: Homo sapiens
Source: KEA3, PTMsigDB library
Content: substrates from PTMsigDB

Substrates (6):
MAPK14, RXRA, MAPK10, MAPK8, MAP2K4, MAPK9
